# lymphoid leukemia

Organism: Mus musculus
Source: Alliance of Genome Resources disease annotations
Evidence codes: IEA electronic annotation; TAS traceable author statement

A leukemia that has material basis in a B-cell or T-cell lineage involving primarily the bone marrow and the peripheral blood.

Associated genes (16):
- Bcl2l1 (BCL2-like 1): implicated via orthology, IEA based on BCL2L1 (Hsa)
- Eng (endoglin): marker via orthology, IEA based on ENG (Hsa)
- Etv6 (ets variant 6): implicated via orthology, IEA based on ETV6 (Hsa)
- Fcgr2b (Fc receptor, IgG, low affinity IIb): implicated via orthology, IEA based on FCGR2A (Hsa), FCGR2B (Hsa)
- Fcgr3 (Fc receptor, IgG, low affinity III): implicated via orthology, IEA based on FCGR2A (Hsa)
- Fcgr4 (Fc receptor, IgG, low affinity IV): implicated via orthology, IEA based on FCGR3A (Hsa)
- Gsr (glutathione reductase): marker via orthology, IEA based on GSR (Hsa)
- Gstm1 (glutathione S-transferase, mu 1): implicated via orthology, IEA based on GSTM1 (Hsa)
- Gstm2 (glutathione S-transferase, mu 2): implicated via orthology, IEA based on GSTM1 (Hsa)
- Gstm3 (glutathione S-transferase, mu 3): implicated via orthology, IEA based on GSTM1 (Hsa)
- Gstm6 (glutathione S-transferase, mu 6): implicated via orthology, IEA based on GSTM1 (Hsa)
- Gstp1 (glutathione S-transferase, pi 1): implicated via orthology, IEA based on GSTP1 (Hsa)
- Gstp2 (glutathione S-transferase, pi 2): implicated via orthology, IEA based on GSTP1 (Hsa)
- Gstp3 (glutathione S-transferase pi 3): implicated via orthology, IEA based on GSTP1 (Hsa)
- Gstt1 (glutathione S-transferase, theta 1): implicated via orthology, IEA based on GSTT1 (Hsa)
- Tal1 (T cell acute lymphocytic leukemia 1): implicated, TAS (Tg(Lck-Tal1)4709Led) PMID:8895560

Further genes annotated to more specific terms (189):
Abcb1a, Abcb1b, Abcc2, Abcg2, Abcg3, Abl1, Abo, Aicda, Ak3, Akr1c12, Akr1c13, Akr1c14, Akr1c18, Akr1c19, Akr1c20, Akr1c21, Akr1c6, Akr1cl, Apoe, Bax, Bcl11a, Bcl2, Bcr, Brd2, Btk,
Card11, Cast, Cbl, Ccdc50, Ccnd1, Cd163, Cd274, Cd40, Cd40lg, Cd46, Cd68, Cd79b, Cd80, Cd86, Cdkn2a, Cdkn2b, Cfb, Cntn2, Crebbp, Csf3, Cspg4, Ctcf, Ctla4, Cxcr4, Cyba,
Cyp1a1, Cyp2b10, Cyp2b13, Cyp2b19, Cyp2b23, Cyp2b9, Cyp2d10, Cyp2d11, Cyp2d12, Cyp2d22, Cyp2d26, Cyp2d34, Cyp2d40, Cyp2d9, Cyp3a11, Cyp3a13, Cyp3a16, Cyp3a25, Cyp3a41a, Cyp3a41b, Cyp3a44, Cyp3a59, Dbp, Dhfr, Dkc1,
Dnmt3a, Dnmt3b, Dntt, Dot1l, Dpyd, Ephx1, Ercc1, Ercc2, Ezh2, F13a1, F3, Fas, Fga, Flt3, Foxp3, Gfi1b, Gh, Gnas, Gnb1, Gpi1, Gpx1, H1f2, H2-Aa, H2-Ab1, Hdac1,
Hdac2, Hdac4, Hfe, Hk1, Hlf, Hmga1, Hmga2, Icam1, Ifng, Ikzf1, Il10, Il1a, Il1b, Il1rn, Il5, Il6, Irf4, Itpa, Jak1, Jak3, Kdm2b, Kdm3b, Kdm6a, Kmt2a, Kras,
Lmo2, Lyl1, Mefv, Meis1, Meis2, Meis3, Mir155, Mirc30, Ms4a1, Mthfr, Mtr, Mtrr, Myb, Myc, Nat1, Nat2, Nat3, Nbn, Nos3, Notch1, Notch3, Nqo1, Nras, Nup214, Nup98,
Pax5, Pdgfra, Pecam1, Phf6, Pon1, Pramel13, Pten, Ptpn22, Ror1, Rpl10, Rpl10l, Rpl11, Rpl5, Rps15, Snrpe, Stat3, Stat5a, Stat5b, Tal2, Tcl1, Tcn2, Tef, Tert, Tes, Tesl1,
Tfpi, Thbd, Tlx1, Tm9sf2, Tnf, Tnfrsf10b, Tnfsf13, Tpmt, Trp53, Tsr1, Ttc12, Tyms, Xrcc1, Zeb2

Identifier: DOID:1037
Synonyms: lymphoblastic leukaemia; lymphocytic leukaemia; lymphocytic leukemia; lymphocytic leukemias; lymphoid leukemias
Parent terms: is a lymphoma; is a leukemia
Child terms with annotated genes: aggressive NK-cell leukemia (2); prolymphocytic leukemia (1); chronic lymphocytic leukemia (20); acute leukemia (193)
